Transcription factor: ZNF511 (zinc finger protein 511)
Species: Homo sapiens
Database: ChEA3 tissue library, muscle
Content: genes co-expressed with the factor in samples of this tissue

Co-expressed genes (300):
SNRNP25 RPP25L MRPS24 UBL4A NUDT8 MRPL38 PRADC1 PMF1 CYC1 MAF1 ATG4D NDUFS3 RILP NDUFB7 TMEM11 NDUFB10 CHCHD4 PTGES2 SLC25A11 ST3GAL3 NDUFS8 DUSP13B LSM10 PAM16 FASTK
ENDOG LIN7B PGP ZNF524 MRPL16 LMO1 XTBD1 ALKBH7 TACO1 AIMP2 MRPS18B MRPL34 PLAAT1 DBNDD2 AURKAIP1 ECSIT NDUFB11 MDH2 MACROD1 UBL7 DHPS BTBD6 DEXI MRPL58 DHRS7C
BCL7B PXMP2 SIRT4 SNAPIN C3orf18 LTAP1 ASB12 ABHD14A TMEM203 ARAF CCDC28B UCK1 NT5M MRPL41 THAP11 HSD17B8 TUSC2 UQCRFS1 ORAI1 MRPS7 ASB13 TMEM143 FUNDC2 ACADS ECI1
FBXO6 BABAM1 RP11-178C3.1 UBAC1 PDCD2L IMPA2 FAM89B FXYD1 BAG1 SDHB FUZ ATP5MC1 C11orf71 TECR SHISA4 MCRIP2 ESRRA DCXR GAMT POLR2J TOMM40L IFRD2 SCN1B ZC3HC1 ERI3
HAX1 NDUFV1 MTLN LRRC20 HIGD1B SAMM50 PGAM2 NLRX1 PPM1J MRPL15 COQ3 THAP7 FITM1 GTPBP6 NDUFB9 COQ9 NDUFA8 MECR CUEDC2 KEAP1 MRPL11 COX8A SH2B2 COX6A2 EIF3K
SURF1 MICOS13 SMDT1 CPTP IDH3B STARD10 NRL GOT2 SIVA1 MAPK12 CISD3 SUCLG1 CLYBL MESP1 ECHS1 ATP5F1D TUBA8 SFXN4 HDAC11 PLPP7 SIRT3 KLHDC3 MRPL14 ZNF784 ZNF76
DVL1 MTFR1L C6orf136 NDUFAB1 FOXO4 NDUFB8 HCCS UQCR11 CHCHD3 C19orf47 CHCHD10 STK25 PRSS56 EMC6 CFAP46 COX5A TAFAZZIN PEBP4 RNF5 DUSP26 PREB RTN4IP1 BORCS6 FAM220A HCFC1R1
MIF4GD SMCO1 DEDD USF2 LSMEM1 SPATA24 UCKL1 FAM50B PHYH MOB2 LIPT2 RSAD1 ENO3 DMTN DECR2 NMNAT3 ATPAF2 FIS1 COX7A1 MAP3K10 ACTR1B HSF1 MPC1 S100A1 R3HCC1
CATSPER3 UQCRC1 COX4I2 DUSP29 TRPT1 MRPL2 CLPP GTF3A SPSB3 COQ2 FBP2 ZNF672 POLR3GL TMEM205 NDUFS2 ENSA ZNF358 KBTBD4 TMEM52 NKAIN1 PEX5 ALDOA DNAJA3 YIPF7 HADH
CACNG6 PWWP2B ATPAF1 DGCR6L HIBADH EIF3G ADSS1 PDK2 SPR COX10 THEM6 COQ10A C16orf86 MRPS15 LDHD MB CARM1 UBXN1 ASB10 TXN2 TMEM38A FRS3 PPP1R1A ARL2 TLE5
IPO13 TMEM201 LRRC14B COQ6 MRPL12 POLR2I MRPS18A FBXW5 QDPR THAP4 MAP2K7 RAMP1 MLX CIMIP2B EEFSEC TMOD4 CRAT AC007325.4 METTL22 PERM1 NOL3 VPS4A PRICKLE3 SMIM20 GUCD1
DNASE1L1 UBE2D4 DCAF11 DDO WDR62 CKM KCNJ12 LYRM9 HAGH MARCHF2 EIF2B5 ST6GALNAC2 SLC25A4 IDH2 CCDC69 SDR39U1 TWF2 RP9 RGN CNKSR1 SDHD MYADML2 HEXIM2 COXFA4 POPDC3
